Gene set: axon regeneration
Species: Homo sapiens
Database: Harmonizome dataset GO Biological Process Annotations 2023
Description: The regrowth of axons following their loss or damage. (Gene Ontology, GO_0031103)
Link: http://amigo.geneontology.org/amigo/term/GO_0031103
Set type: biological process
Association: gene-biological process associations from curated gene annotations
Measurement: association by literature curation

Genes (10):
- APOD (apolipoprotein D)
- DHFR (dihydrofolate reductase)
- FOLR1 (folate receptor alpha)
- GAP43 (growth associated protein 43)
- MAPK8IP3 (mitogen-activated protein kinase 8 interacting protein 3)
- MTR (5-methyltetrahydrofolate-homocysteine methyltransferase)
- NREP (neuronal regeneration related protein)
- RTN4RL1 (reticulon 4 receptor like 1)
- RTN4RL2 (reticulon 4 receptor like 2)
- TNC (tenascin C)
